branching involved in prostate gland morphogenesis
Rattus norvegicus, Gene Ontology annotations

The process in which the branching structure of the prostate gland is generated and organized. A branch is a division or offshoot from a main stem.

Identifier: GO:0060442
Synonyms: prostate gland branching morphogenesis
Parent terms: is a prostate gland epithelium morphogenesis; is a morphogenesis of a branching epithelium
Child terms with annotated genes: prostate epithelial cord elongation (3); prostate epithelial cord arborization involved in prostate glandular acinus morphogenesis (7)
Aspect: biological process
Evidence codes: ISO sequence orthology

Genes annotated directly: acts upstream of or within, ISO (7):
Shh Fgfr2 Fem1b Cd44 Bmp4 Hoxa13 Nkx3-1

Further genes annotated to more specific terms (6):
- Frs2 (fibroblast growth factor receptor substrate 2)
- Hoxb13 (homeo box B13)
- Sfrp1 (secreted frizzled-related protein 1)
- Hoxd13 (homeo box D13)
- Igf1 (insulin-like growth factor 1)
- Esr1 (estrogen receptor 1)
